# acute infantile liver failure-cerebellar ataxia-peripheral sensory motor neuropathy syndrome

Organism: Homo sapiens
Source: GenCC gene-disease validity submissions

Genes (1):
- SCYL1 (SCY1 like pseudokinase 1): moderate (autosomal recessive, Ambry Genetics); strong (autosomal recessive, Labcorp Genetics (formerly Invitae)) PMID:23175812 PMID:25984793; supportive (autosomal recessive, Orphanet) PMID:26581903; strong (autosomal recessive, PanelApp Australia) PMID:17571074 PMID:26581903; 2 more

Identifier: MONDO:0014744
